Organism: Drosophila melanogaster
Source: Alliance of Genome Resources curated wild-type expression

Genes expressed here (1):
- ChAT (Choline acetyltransferase): (adult stage, in situ reporter) PMID:24782245

Structure: medulla non-directional M6 local neuron 2
Non-directional local neuron that is restricted to layer 6 of the medulla. Its soma is in the ventral region of the lateral cell body rind. This neuron arborizes in the posterior dorsal region of the M6 layer, covering around 80 columns. This neuron subtype includes GABAergic neurons, among other neurotransmitters.
Identifier: FBbt:00111069
Synonyms: nondirectional M6-LN2
Parent terms: is a adult GABAergic neuron; is a medulla non-directional M6 local neuron
